microRNA set: GO0042738 exogenous drug catabolic process
Species: Mus musculus
Database: miEAA, miRWalk GO mature

microRNAs (2):
- mmu-miR-324-3p
- mmu-miR-9-5p
